Organism: Arabidopsis thaliana
Source: Plant Cistrome DAP-seq (O'Malley et al. 2016)
Assay: DAP-seq on native, methylated leaf genomic DNA
Peaks: 5667
Target rule: peak summit from 1,000 bp upstream to 200 bp downstream of the gene start

Genes with a peak near their start (1840):
4CL5, AAO3, ABCA1, ABCB1, ABCB11, ABCB21, ABCB23, ABCC12, ABCF5, ABCG16, ABCG25, ABCG26, ABCG35, ABCG42, ABCI14, ABCI18, ABIL1, ABO5, ABR1, ACD11, ACD32.1, ACHT3, ACL, ACL5, ACOS5,
ACS5, ADCL, ADF3, ADF4, ADF7, ADF8, ADSS, AFO, AFP2, AGG2, AGL101, AGL20, AGL26, AGL43, AGL61, AGT3, AHP4, AIL5, AIL7, AIR9, AIRP1, AK-HSDH I, AL5, ALD1, ALIS1,
ANN6, AO, AO1, AOP3, AP2, AP4.3A, APC11, APE1, APK4, APRR6, APS1, APT3, APT5, ARF17, ARF19, ARF2, ARF6, ARFB1C, ARI10, ARI11, ARI5, ARK2, ARL, ARP4A, AS2,
AT1G01270, AT1G01300, AT1G01440, AT1G01448, AT1G01800, AT1G02080, AT1G02180, AT1G02210, AT1G02290, AT1G02300, AT1G02890, AT1G03040, AT1G03050, AT1G03106, AT1G04040, AT1G04430, AT1G05020, AT1G05136, AT1G05140, AT1G05835, AT1G05910, AT1G05925, AT1G05930, AT1G06470, AT1G06550,
AT1G06560, AT1G06590, AT1G06610, AT1G06620, AT1G06830, AT1G07050, AT1G07135, AT1G07210, AT1G07330, AT1G07550, AT1G07560, AT1G07705, AT1G08050, AT1G08940, AT1G08950, AT1G09026, AT1G09157, AT1G09200, AT1G09230, AT1G09520, AT1G09580, AT1G09620, AT1G09625, AT1G09710, AT1G10150,
AT1G10390, AT1G10400, AT1G10440, AT1G10800, AT1G10810, AT1G10820, AT1G11120, AT1G11175, AT1G11185, AT1G11270, AT1G11410, AT1G11480, AT1G11630, AT1G11640, AT1G11700, AT1G11820, AT1G12020, AT1G12100, AT1G12423, AT1G12530, AT1G12620, AT1G13195, AT1G13448, AT1G14120, AT1G14820,
AT1G15180, AT1G15650, AT1G15770, AT1G15850, AT1G15860, AT1G16230, AT1G16510, AT1G16515, AT1G16520, AT1G16635, AT1G16640, AT1G16916, AT1G17200, AT1G17350, AT1G17960, AT1G17970, AT1G18390, AT1G18470, AT1G18735, AT1G19010, AT1G19200, AT1G19740, AT1G20015, AT1G20120, AT1G20460,
AT1G20550, AT1G20967, AT1G20970, AT1G21050, AT1G21320, AT1G21323, AT1G21340, AT1G21830, AT1G22067, AT1G22100, AT1G22570, AT1G22810, AT1G23880, AT1G24010, AT1G24040, AT1G24159, AT1G26235, AT1G26270, AT1G26730, AT1G26761, AT1G27530, AT1G27921, AT1G28540, AT1G28610, AT1G28850,
AT1G28860, AT1G29010, AT1G29025, AT1G29090, AT1G29110, AT1G29179, AT1G29420, AT1G30016, AT1G30250, AT1G30720, AT1G31250, AT1G31270, AT1G31540, AT1G31760, AT1G32720, AT1G32910, AT1G32920, AT1G33055, AT1G33480, AT1G33790, AT1G33900, AT1G34046, AT1G34320, AT1G34350, AT1G35340,
AT1G35350, AT1G35830, AT1G36730, AT1G36732, AT1G41875, AT1G44130, AT1G44835, AT1G45246, AT1G45332, AT1G45403, AT1G47810, AT1G48560, AT1G48750, AT1G49380, AT1G50070, AT1G50575, AT1G50580, AT1G50750, AT1G51210, AT1G51270, AT1G51550, AT1G52060, AT1G52320, AT1G52450, AT1G52660,
AT1G53340, AT1G53345, AT1G53600, AT1G53635, AT1G53705, AT1G54095, AT1G54217, AT1G54610, AT1G54650, AT1G54980, AT1G55380, AT1G55440, AT1G55530, AT1G57613, AT1G58037, AT1G60110, AT1G60560, AT1G60590, AT1G60900, AT1G60970, AT1G61840, AT1G61970, AT1G62010, AT1G62181, AT1G62480,
AT1G62935, AT1G63250, AT1G63340, AT1G64150, AT1G64450, AT1G64628, AT1G65830, AT1G66220, AT1G66440, AT1G66920, AT1G66930, AT1G66940, AT1G67300, AT1G67455, AT1G67635, AT1G67855, AT1G67890, AT1G67950, AT1G68260, AT1G68568, AT1G68935, AT1G69520, AT1G69526, AT1G69890, AT1G70250,
AT1G70480, AT1G71110, AT1G71430, AT1G72130, AT1G72416, AT1G72900, AT1G73240, AT1G73390, AT1G73400, AT1G73900, AT1G73950, AT1G74150, AT1G74290, AT1G74360, AT1G74410, AT1G75170, AT1G75550, AT1G75980, AT1G76190, AT1G76240, AT1G76250, AT1G76270, AT1G76405, AT1G77060, AT1G77138,
AT1G77170, AT1G77250, AT1G77480, AT1G77530, AT1G77670, AT1G77680, AT1G77682, AT1G78030, AT1G78140, AT1G78150, AT1G78190, AT1G78200, AT1G78265, AT1G78750, AT1G78790, AT1G79630, AT1G80530, AT1G80980, AT1G80990, AT2G01023, AT2G01300, AT2G01370, AT2G02660, AT2G02680, AT2G02720,
AT2G03230, AT2G03240, AT2G03470, AT2G03740, AT2G04046, AT2G04390, AT2G04480, AT2G04795, AT2G05250, AT2G05294, AT2G05420, AT2G05720, AT2G05786, AT2G05790, AT2G05910, AT2G05915, AT2G13900, AT2G14060, AT2G14846, AT2G14900, AT2G15325, AT2G15640, AT2G15780, AT2G16290, AT2G16385,
AT2G16940, AT2G17060, AT2G17150, AT2G17170, AT2G17525, AT2G18340, AT2G18360, AT2G18480, AT2G18600, AT2G18690, AT2G18910, AT2G18940, AT2G19050, AT2G19160, AT2G19210, AT2G19390, AT2G19582, AT2G20562, AT2G20605, AT2G20830, AT2G20870, AT2G21340, AT2G21350, AT2G21550, AT2G21570,
AT2G21930, AT2G22280, AT2G22790, AT2G22807, AT2G23040, AT2G23090, AT2G23300, AT2G23440, AT2G23690, AT2G23790, AT2G24030, AT2G24130, AT2G24370, AT2G24380, AT2G24390, AT2G24550, AT2G24620, AT2G24680, AT2G24960, AT2G25260, AT2G25482, AT2G25735, AT2G26110, AT2G26920, AT2G27280,
AT2G27410, AT2G28710, AT2G28755, AT2G28960, AT2G29290, AT2G29590, AT2G29654, AT2G30630, AT2G30940, AT2G31130, AT2G31210, AT2G31345, AT2G31985, AT2G32110, AT2G32190, AT2G32210, AT2G32340, AT2G32350, AT2G32580, AT2G33250, AT2G33260, AT2G34080, AT2G34400, AT2G34950, AT2G35120,
AT2G35170, AT2G35430, AT2G35736, AT2G36090, AT2G36240, AT2G36280, AT2G36470, AT2G36950, AT2G36970, AT2G37510, AT2G38465, AT2G38660, AT2G38830, AT2G38950, AT2G39280, AT2G39445, AT2G39670, AT2G39980, AT2G40130, AT2G40290, AT2G40800, AT2G41225, AT2G41473, AT2G41705, AT2G41840,
AT2G41890, AT2G42060, AT2G42180, AT2G42190, AT2G42520, AT2G42860, AT2G43137, AT2G43138, AT2G43139, AT2G43141, AT2G43220, AT2G43255, AT2G43261, AT2G43500, AT2G44010, AT2G44280, AT2G44300, AT2G44304, AT2G44310, AT2G44640, AT2G45100, AT2G45180, AT2G45434, AT2G45810, AT2G45840,
AT2G45930, AT2G46250, AT2G46320, AT2G46420, AT2G46640, AT2G46810, AT2G47310, AT2G47320, AT2G47560, AT2G47880, AT2G47970, AT3G01690, AT3G01720, AT3G01740, AT3G02060, AT3G02065, AT3G02242, AT3G02480, AT3G02620, AT3G03040, AT3G03852, AT3G03890, AT3G04050, AT3G04140, AT3G04490,
AT3G04732, AT3G05160, AT3G05165, AT3G05230, AT3G05260, AT3G05425, AT3G05510, AT3G05625, AT3G05675, AT3G05725, AT3G05741, AT3G05746, AT3G05860, AT3G05900, AT3G05910, AT3G05975, AT3G06090, AT3G07055, AT3G07190, AT3G07195, AT3G07510, AT3G07600, AT3G09510, AT3G09570, AT3G09750,
AT3G10015, AT3G10020, AT3G10030, AT3G10120, AT3G10430, AT3G11385, AT3G11415, AT3G11490, AT3G11530, AT3G11780, AT3G11800, AT3G11860, AT3G12320, AT3G12340, AT3G12650, AT3G12730, AT3G13140, AT3G13403, AT3G13404, AT3G13500, AT3G13590, AT3G13672, AT3G13760, AT3G14100, AT3G14390,
AT3G14410, AT3G14430, AT3G14431, AT3G14470, AT3G14595, AT3G14860, AT3G14870, AT3G14890, AT3G14981, AT3G15055, AT3G15351, AT3G15356, AT3G15640, AT3G15750, AT3G16280, AT3G16350, AT3G16565, AT3G16670, AT3G17265, AT3G17720, AT3G17800, AT3G17890, AT3G18280, AT3G19030, AT3G19035,
AT3G19120, AT3G19400, AT3G19890, AT3G20030, AT3G20270, AT3G20395, AT3G21338, AT3G21351, AT3G21380, AT3G21460, AT3G21530, AT3G21590, AT3G22160, AT3G22290, AT3G22421, AT3G22570, AT3G23160, AT3G23550, AT3G23600, AT3G23850, AT3G24020, AT3G24600, AT3G24700, AT3G25014, AT3G25099,
AT3G25221, AT3G26080, AT3G26235, AT3G26590, AT3G26700, AT3G26820, AT3G26920, AT3G27480, AT3G27490, AT3G27680, AT3G28020, AT3G28040, AT3G28520, AT3G28650, AT3G29800, AT3G30705, AT3G42180, AT3G43400, AT3G43623, AT3G43670, AT3G45160, AT3G45730, AT3G45800, AT3G46260, AT3G46310,
AT3G46400, AT3G46410, AT3G46490, AT3G46668, AT3G46720, AT3G46860, AT3G46880, AT3G47110, AT3G47560, AT3G47570, AT3G47800, AT3G47890, AT3G47980, AT3G48140, AT3G48195, AT3G48205, AT3G48640, AT3G49744, AT3G50200, AT3G50230, AT3G50350, AT3G50620, AT3G51000, AT3G51171, AT3G51180,
AT3G51190, AT3G51950, AT3G52360, AT3G52530, AT3G52905, AT3G52920, AT3G52941, AT3G52950, AT3G53550, AT3G54000, AT3G54040, AT3G54060, AT3G54070, AT3G54910, AT3G55550, AT3G55605, AT3G55640, AT3G56230, AT3G56891, AT3G56900, AT3G57160, AT3G57620, AT3G57770, AT3G57785, AT3G57810,
AT3G58000, AT3G58035, AT3G58360, AT3G58410, AT3G58660, AT3G58877, AT3G58880, AT3G58890, AT3G58940, AT3G59068, AT3G59190, AT3G59230, AT3G59570, AT3G59850, AT3G60290, AT3G60318, AT3G60380, AT3G60660, AT3G60760, AT3G60805, AT3G61090, AT3G61389, AT3G62040, AT3G62050, AT3G62120,
AT3G62200, AT3G62499, AT3G62500, AT3G62930, AT3G63040, AT3G63380, AT4G00200, AT4G00320, AT4G01130, AT4G01355, AT4G02190, AT4G02650, AT4G02690, AT4G02820, AT4G03440, AT4G03443, AT4G03965, AT4G04370, AT4G04404, AT4G04745, AT4G04953, AT4G05400, AT4G05494, AT4G06598, AT4G06744,
AT4G07666, AT4G07940, AT4G08250, AT4G08455, AT4G08510, AT4G09040, AT4G09560, AT4G10820, AT4G11040, AT4G12070, AT4G12580, AT4G14160, AT4G14548, AT4G14740, AT4G14970, AT4G15070, AT4G15096, AT4G15160, AT4G15270, AT4G15990, AT4G16180, AT4G16190, AT4G16500, AT4G16510, AT4G16530,
AT4G16807, AT4G17470, AT4G18060, AT4G18070, AT4G18260, AT4G18540, AT4G18820, AT4G19410, AT4G19630, AT4G19820, AT4G20350, AT4G20920, AT4G21060, AT4G21213, AT4G21870, AT4G21880, AT4G21950, AT4G22420, AT4G22430, AT4G22517, AT4G23370, AT4G23380, AT4G23680, AT4G23730, AT4G23870,
AT4G24015, AT4G24204, AT4G24275, AT4G24600, AT4G24780, AT4G24860, AT4G25600, AT4G25730, AT4G25930, AT4G25980, AT4G26240, AT4G26370, AT4G26375, AT4G26380, AT4G26960, AT4G27250, AT4G27280, AT4G27300, AT4G27740, AT4G27745, AT4G27885, AT4G27890, AT4G27900, AT4G28240, AT4G28815,
AT4G28890, AT4G28920, AT4G29030, AT4G29090, AT4G30150, AT4G30640, AT4G31070, AT4G31080, AT4G31130, AT4G31136, AT4G31310, AT4G32030, AT4G32080, AT4G32140, AT4G32290, AT4G32750, AT4G32760, AT4G32820, AT4G33920, AT4G33980, AT4G34220, AT4G34270, AT4G34272, AT4G34280, AT4G34810,
AT4G35510, AT4G36052, AT4G36150, AT4G36600, AT4G36648, AT4G36850, AT4G36860, AT4G37440, AT4G37445, AT4G37480, AT4G38500, AT4G38545, AT4G38550, AT4G39320, AT4G39550, AT4G39610, AT4G39615, AT4G39720, AT4G39780, AT4G39970, AT4G40000, AT5G01030, AT5G01070, AT5G01170, AT5G01200,
AT5G01215, AT5G01720, AT5G01860, AT5G02385, AT5G02811, AT5G02860, AT5G03120, AT5G03350, AT5G03360, AT5G03500, AT5G03620, AT5G03837, AT5G04320, AT5G04380, AT5G04780, AT5G05010, AT5G05190, AT5G05430, AT5G05450, AT5G05840, AT5G05890, AT5G06020, AT5G06630, AT5G06670, AT5G06930,
AT5G06970, AT5G06980, AT5G07030, AT5G07322, AT5G07400, AT5G07475, AT5G07580, AT5G07670, AT5G08300, AT5G08460, AT5G08720, AT5G10130, AT5G10290, AT5G10730, AT5G10740, AT5G10745, AT5G10780, AT5G10800, AT5G10820, AT5G10830, AT5G10960, AT5G11000, AT5G11475, AT5G11650, AT5G11680,
AT5G11810, AT5G11910, AT5G11970, AT5G12010, AT5G12320, AT5G12420, AT5G13090, AT5G13230, AT5G13400, AT5G13810, AT5G13917, AT5G13940, AT5G14020, AT5G14030, AT5G14110, AT5G14120, AT5G14150, AT5G14360, AT5G14495, AT5G14690, AT5G14910, AT5G15320, AT5G15360, AT5G15420, AT5G15430,
AT5G15845, AT5G15853, AT5G16235, AT5G16240, AT5G16360, AT5G16460, AT5G16470, AT5G17080, AT5G17380, AT5G17390, AT5G17830, AT5G18255, AT5G18330, AT5G18340, AT5G18490, AT5G18500, AT5G19340, AT5G19930, AT5G20030, AT5G20045, AT5G20050, AT5G20165, AT5G20190, AT5G20390, AT5G20400,
AT5G20550, AT5G20640, AT5G20670, AT5G20790, AT5G21950, AT5G22160, AT5G22320, AT5G22580, AT5G23360, AT5G23510, AT5G23550, AT5G23760, AT5G23900, AT5G23903, AT5G24313, AT5G24480, AT5G24610, AT5G25800, AT5G25840, AT5G25970, AT5G26220, AT5G26600, AT5G26850, AT5G27290, AT5G27300,
AT5G27460, AT5G27830, AT5G27920, AT5G28040, AT5G28500, AT5G28610, AT5G31412, AT5G35450, AT5G35732, AT5G35740, AT5G35940, AT5G36100, AT5G36300, AT5G37050, AT5G37320, AT5G37485, AT5G37490, AT5G37690, AT5G37790, AT5G38010, AT5G38040, AT5G38180, AT5G38250, AT5G38570, AT5G38700,
AT5G38780, AT5G39024, AT5G39080, AT5G39350, AT5G39730, AT5G40070, AT5G40090, AT5G40100, AT5G40300, AT5G41420, AT5G41590, AT5G41774, AT5G41780, AT5G42203, AT5G42235, AT5G42320, AT5G42760, AT5G42940, AT5G42965, AT5G43040, AT5G44000, AT5G44283, AT5G44286, AT5G44345, AT5G44569,
AT5G44572, AT5G44585, AT5G45060, AT5G45220, AT5G45410, AT5G45720, AT5G46040, AT5G46115, AT5G46130, AT5G46510, AT5G46780, AT5G46873, AT5G46950, AT5G46970, AT5G47130, AT5G47350, AT5G47420, AT5G47510, AT5G47600, AT5G47730, AT5G47920, AT5G48175, AT5G48430, AT5G48460, AT5G48510,
AT5G48530, AT5G48800, AT5G49060, AT5G49320, AT5G49780, AT5G49850, AT5G50020, AT5G50450, AT5G51055, AT5G51190, AT5G51340, AT5G52020, AT5G52660, AT5G52710, AT5G52740, AT5G52790, AT5G52815, AT5G52820, AT5G52840, AT5G52975, AT5G53070, AT5G53360, AT5G53740, AT5G53880, AT5G54370,
AT5G54720, AT5G54760, AT5G54880, AT5G54940, AT5G55460, AT5G55690, AT5G55770, AT5G55780, AT5G56520, AT5G56730, AT5G57210, AT5G57391, AT5G57640, AT5G57790, AT5G57860, AT5G57970, AT5G58030, AT5G58110, AT5G58375, AT5G58540, AT5G58740, AT5G58750, AT5G59170, AT5G59350, AT5G59450,
AT5G59650, AT5G59680, AT5G60240, AT5G60280, AT5G60400, AT5G60590, AT5G61090, AT5G61190, AT5G61370, AT5G61412, AT5G61520, AT5G61530, AT5G61590, AT5G61605, AT5G61610, AT5G61680, AT5G62280, AT5G62360, AT5G62860, AT5G62910, AT5G63180, AT5G63490, AT5G63500, AT5G63930, AT5G64430,
AT5G64850, AT5G65015, AT5G65180, AT5G65274, AT5G65480, AT5G65860, AT5G66810, AT5G67350, AT5G67455, AT5G67550, AT7SL-1, AtATG18a, ATATH8, ATCHX1, ATCTH, ATG18B, ATG18C, ATHB54, ATK2, ATMYC1, ATOBGM, ATS1, ATS2, ATTPS6, ATTRX4,
AtVEX1, ATVPS33, AUF2, AUR1, AXR4, BASL, BBX14, BBX28, BCA4, BCA6, BCDH BETA1, BCS1, BES1, BETA-TIP, BG3, BGAL14, BGAL17, BGLU19, BGLU40, BHLH32, bHLH38, BMY3, BON1, BOR1, BOR5,
BRCC36A, BRH1, BSK3, BT2, BUG22, bZIP3, bZIP75, BZO1, C/VIF2, CA1, CAC2, CAF1a, CALS1, CAMS1, CASP5, CAT8, CAX11, CAX4, CAX5, CBF2, CCA1, CCD1, CCR1, CCR2, CDC20.1,
CDKD1;1, CDKE;1, CDSP32, CEL5, CENP-C, CEP2, CER1, CESA10, CGR3, CHAL, CHUP1, CHX17, CHX6A, CIPK12, CIPK15, CIPK18, CIPK21, CIPK22, CIPK25, ckl10, CLC-A, CLE22, CMPG1, CNGC12, CO,
CP1, CP29, CPK27, CPK32, Cpn60beta4, CPT, CRCK1, CRD1, CRF2, CRF6, CRK1, CRK2, CRK29, CRK30, CRK5, CRTISO, CSLA03, CSR1, CVP2, cwINV6, CYCJ18, CYCP4;1, CYN, CYP702A2, CYP702A8,
CYP705A12, CYP705A18, CYP705A24, CYP707A3, CYP716A1, CYP718, CYP71A12, CYP71A23, CYP72A14, CYP76C2, CYP76G1, CYP77A5P, CYP78A10, CYP78A8, CYP81F2, CYP89A7, CYP91A2, CYSC1, DEG2, DET2, DHNAT1, DHS1, DIN10, DIN11, DIP2,
DIR1, DIR5, DOF2.4, DOT3, DPA, DPB2, DRB5, DREB2A, DRG1, DRS1, DTA4, DTX1, DUR, DVL21, DWA2, EARLI1, EBF1, ECT8, EDA32, EDA36, EDF3, EER5, eIFiso4G1, EIN2, EIN4,
EIR1, emb1067, EMB140, emb1703, EMB2453, EMB2816, EMB3147, ENT1, EOL1, EPF1, EPR1, ERD1, ERD15, ERD3, ERD6, ERDL6, ERF110, ERF2, ERF7, ERF73, ESD4, ESR1, ET2, ETP2, ETR1,
ETR2, EXLB1, EXO70D3, EXPA6, EXPB1, F8H, FAAH, FAD6, FAF2, FBA2, Fes1B, FIB1, FIB4, FK, FLA12, FLA14, FLS2, FMO, FT1, FTRA2, ftsh7, FUM1, FUT4, FUT9, FZR2,
G3Pp1, GAE1, GAE6, GASA6, GATA1, GAUT12, GAUT13, GAUT7, GBF2, GDH1, GDPD2, GDU1, GGPS3, GGT2, GH9B15, GH9C3, GLC, GLIP4, GLIP5, GLP10, GLR3.5, GLU2, GLYR1, GolS6, GOX2,
GPAT1, GPX2, GRF3, GSH2, GSTL1, GTB1, GulLO4, GUS2, GXM2, HA8, HAB2, HAG1, HAM1, HAOX1, HB22, HCA2, HCF243, HCT, HDA18, HDA3, HDK, HEC3, HEME2, HHP1, HHP3,
HIK, HIR1, HIR2, HKL3, HO4, HOL1, HOS3-1, HPT1, HSC70-1, HSD3, HSP81-2, HTA2, HVA22A, HYL1, IAA11, IAA16, IAA6, IBM1, ICK1, IDA, IGPD, ILP1, ILR2, IMPA-1, IMPA-5,
IMPA-7, ING1, IP5PII, IPT1, IRT3, IRX15, ITPK1, JAL31, JP630, KAI2, KASI, KAT2, KAT5, KEA6, KIN10, KUOX1, LACS1, LAF1, LBD21, LCD, LCL1, LCR1, LCR16, LCR61, LCR67,
LCR82, LCR9, LHB1B1, LHB1B2, LHCB2.3, LHCB4.1, LHCB4.2, LHY, LINC3, LIP1, LLG3, LOG6, LOL1, LPAT3, LpxA, LRS1, LRX2, LSH6, LSM6B, LTO1, LTP12, LZF1, MAA3, MAPKKK20, MAX2,
MBD10, MBD7, MC1, MC2, MC6, MCM3, MDAR6, MDO1, MED19A, MEE39, MEE47, MEE9, MES5, MIR169a, MIR169b, MIR169d, MIR169f, MIR391, MIR395d, MIR399f, MIR829, MIR834, MIR846, MKK10, MKK9,
MLO10, MLO3, MPK18, MRH2, MT2A, MTO1, MTR4, MUM2, MYB10, MYB120, MYB122, MYB26, MYB40, MYB59, MYB63, MYB68, MYB94, NAC024, NAC045, NAC048, NAC049, NAC058, NAC080, NAC100, NAC101,
NAC2, NADP-ME4, NAT7, NAXT1, NCED3, NDB1, Nek7, NET1A, NIMIN1, NIP2;1, NOI, NPC6, NRAMP6, NRPE3B, NRT1:2, NSN1, NTMC2T4, NTMC2T6.2, NUDT21, NUDX25, OCT3, OPT6, ORP4A, OTP81, OVA5,
P5CS2, PANB2, PAO4, PAP1, PAP12, PAP16, PAS1, PBC2, PBE1, PBP1, PCK1, PDE318, PDF1, PDF1.2c, PDLP4, PEPC1, PFD5, PG1, PGL5, PGP1, PGSIP1, PGSIP7, Phox2, PHR2, PHT1;9,
PHT2;1, PIE1, PIF3, PIF7, PIP5K2, PIP5K3, PIP5K9, PIRL4, PIRL9, PLDP2, PLIM2a, PLL1, PLP8, PLSP1, PMAT2, PMEI2, PMR6, PMSR3, PMT6, POLA2, POLGAMMA2, PORB, PP2-A4, PP2-A5, PP2A-2,
PPH, PRP40A, PRR7, PRS2, PRXR1, PSAE-1, PSAL, PTAC16, PTAC18, PTAC7, PUB13, PUB38, PUM20, PUM24, PUP14, PUP7, PXN, PYD1, PYL3, PYL4, PYL5, QS, RABA1g, RABA1i, RABH1d,
RABH1e, RALF23, RALFL14, RALFL33, RAP2.11, RBCS2B, RBOHA, RBP45B, RCD1, RD19, RD21B, RDUF2, RECQ4A, REF4, RFC3, RFNR1, RGXT2, RHF2A, RHL2, RING1A, RKD1, RLP14, RLP30, RLP56, RLP9,
RNR1, ROC4, ROP1, ROPGEF9, ROS4, RPA1A, RPN5B, rps15ab, RPS2, RPS6, RR12, RRA2, RRA3, RRP41, RSL2, RSR4, RST1, RTFL16, RTFL17, RTFL2, RTFL9, RUL1, RWA3, SAG21, SAPX,
SAR1, SBP2, SBP3, SBPASE, SBT4.12, SCAMP2, SCL5, scpl14, SCPL34, scpl38, SCPL45, SCR, SCRL20, SD1-29, SDG29, SDRB, SEC15A, SEN1, SETH3, SEX1, SGS3, SIEL, SIR, SKS1, SLD5,
SLY1, SNAP29, SNAP33, SNF4, SNG1, SNL3, SNL6, SnRK1.3, SPDS2, SPT1, SPY, SQD1, SRC2, SRF3, SRF6, SRO5, SRS2, SSI2, STK, STL2P, STR16, STY17, STZ, SULTR1;2, SULTR4;1,
SURF1, SUS4, SVB, SWC2, SWEET10, SWI1, SWI3A, TAP46, TAPX, TBL28, TBL30, TBL4, TCH3, TET10, THAS1, TI2, TKL, TMAC2, TMK1, TOC1, TOC64-III, TOPP8, TOZ, TPL, TPPD,
TPS5, TRFL4, TRM10, TRM19, TRN1, TROL, TS1, TSD2, TSF, TTR1, TUA4, TUB4, TUB5, Tudor1, UBC17, UBC25, UBP15, UBP21, UBQ10, UFO, UGE1, UKL2, ULP1B, UMAMIT10, UMAMIT12,
UMAMIT14, UMAMIT22, UMAMIT3, UNE1, UPS1, UTR1, UVR8, VAB2, VAMP727, VGD1, VHA-A3, VND1, VPS9A, VRN2, VSR6, WAK2, WDR55, WIP2, WLIM2b, WNK10, WOX12, WRKY18, WRKY41, WRKY60, XID,
XLG1, XTH32, XTH9, XTR6, YSL1, ZAC, ZAP1, ZAT11, ZCF37, ZF3, ZFP5, ZIP10, ZIP12, ZIP9, ZW2

Regulon: bHLH80 binding targets
Family: bHLH
GEO sample: GSM1925768
